protein sumoylation (GO:0016925)
Caenorhabditis elegans, WormEnrichr library GO Biological Process AutoRIF

Set type: genes linked to the term through PubMed papers that mention both

Genes (47):
aex-3, brc-1, bub-1, C25G6.3, cdt-1, cdt-2, cul-4, ddb-1, egl-15, egl-27, gei-17, hlh-30, hmgs-1, hmp-2, hmr-1, ifb-1, klp-19, lag-2, let-60, lig-4, lin-1, lin-11, lin-12, mep-1, mxl-2,
nfyb-1, nhr-25, nhr-62, nop-1, pha-4, polh-1, polk-1, sfa-1, smo-1, strd-1, sun-1, tbx-2, tbx-37, tbx-38, tra-3, ubc-9, ulp-1, ulp-2, ulp-4, unc-37, unc-54, ztf-8
